Cell type: Epithelial cell, Bile duct
Species: Mus musculus
Database: CellMarker 2.0
Cell Ontology: CL:0000066
Papers: Single-Cell Analysis of the Liver Epithelium Reveals Dynamic Heterogeneity and an Essential Role for YAP in Homeostasis and Regeneration. Cell stem cell 2019 (PMID 31080134)
Tissue: Bile duct
Condition: normal

Marker genes (2):
- Epcam (epithelial cell adhesion molecule): experiment (PMID 31080134)
- Sox9 (SRY (sex determining region Y)-box 9): experiment (PMID 31080134)
